GO term: ribosomal subunit
Species: Xenopus laevis
Database: Gene Ontology annotations
Description: Either of the two subunits of a ribosome: the ribosomal large subunit or the ribosomal small subunit.
Identifier: GO:0044391
Parent terms: is a ribonucleoprotein complex; part of ribosome
Child terms with annotated genes: large ribosomal subunit (63); small ribosomal subunit (38)
Aspect: cellular component
Evidence codes: IEA electronic annotation

Genes annotated directly (3):
- mrpl23.S (mitochondrial ribosomal protein L23 S homeolog): part of, IEA
- rpl15.L (ribosomal protein L15 L homeolog): part of, IEA
- rpl15.S (ribosomal protein L15 S homeolog): part of, IEA

Further genes annotated to more specific terms (101):
uba52.S, mrps18b.L, mrps18c.L, rps23.S, rpl19.S, rpl31.S, mrpl52.L, mrps18c.S, mrps2.S, mrps24.S, mrps7.L, rps3a.L, rps20.S, mrps12.L, rps5.S, mrps11.L, rpl13a.S, rpl23.L, rpl26l1.L, rpl21.L, rpl6.L, rpl12.L, mrpl20.L, mrpl51.L, mrps31.L,
mrpl41.L, rpl17.S, rpl12.S, rpl7.S, rpsa.L, rpl26l1.S, mrpl41.S, rpl8.S, mrpl30.S, rpl3.L, rpl19.L, rpl27a.S, rps15.S, rpl37a.L, mrpl24.L, mrps2.L, rps20.L, rpl18.S, rps3.L, rplp2.L, mrps31.S, mrps16.L, rpl35.L, mrps18b.S, rpsa.S,
rpl18a.S, mrps5.L, rpl13a.L, rpl14.S, rplp2.S, mrps12.S, rpl23a.L, rps14.L, rpl7a.L, rpl5.L, mrpl55.L, rpl18.L, rps21.S, mrps17.L, rps2.S, rpl17.L, rpl27a.L, mrps6.S, rpl7.L, rplp1.L, mrpl32.S, rpl8.L, rpl37.L, mrpl28.L, rpl18a.L,
rpl30.L, mrpl32.L, rpl37.S, rps15.L, rps24.L, mrpl40.S, mrpl45.L, mrpl52.S, rpl35.S, rpl30.S, rpl6.S, rps2.L, rpl3.S, rps9.S, mrps26.L, mrps27.L, rps3a.S, mrpl15.L, rpl10a.S, rpl23a.S, rps5.L, rpl35a.S, rps3.S, rplp2l.S, rpl5.S,
rpl7a.S
